Gene set: P0 spindle rotation failure early emb WBPhenotype:0001108
Species: Caenorhabditis elegans
Database: WormEnrichr library RNAi Phenotypes WormBase 2018
Set type: genes associated with a phenotype

Genes (14):
- aos-1 (SUMO-activating enzyme subunit aos-1)
- cpsf-2 (putative cleavage and polyadenylation specificity factor subunit 2)
- cpsf-4 (Cleavage and polyadenylation specificity factor subunit 4)
- knl-3 (Kinetochore NuLl)
- let-99 (Protein let-99)
- mbk-2 (Dual specificity tyrosine-phosphorylation-regulated kinase mbk-2)
- mom-2 (Protein mom-2)
- npp-1 (Nucleoporin Nup54 alpha-helical domain-containing protein)
- ptr-2 (SSD domain-containing protein)
- rnr-2 (Ribonucleoside-diphosphate reductase small chain)
- rpn-3 (26S proteasome non-ATPase regulatory subunit 3)
- wdr-20 (WD repeat-containing protein 20 homolog;WD_REPEATS_REGION domain-containing protein)
- ZK1127.5 (putative RNA 3'-terminal phosphate cyclase-like protein)
- zyg-11 (Early embryogenesis protein zyg-11)
